# MP:0002743 glomerulonephritis

Organism: Mus musculus
Source: Enrichr library MGI Mammalian Phenotype 2017
Set type: genes associated with a phenotype

Genes (77):
- Pdcd1 (programmed cell death 1)
- Ptpn22 (protein tyrosine phosphatase, non-receptor type 22 (lymphoid))
- Polb (polymerase (DNA directed), beta)
- Tnfrsf13b (tumor necrosis factor receptor superfamily, member 13b)
- Tank (TRAF family member-associated Nf-kappa B activator)
- C4a (complement C4A)
- Hmox1 (heme oxygenase 1)
- Ikzf3 (IKAROS family zinc finger 3)
- Tlr8 (toll-like receptor 8)
- Ank1 (ankyrin 1, erythroid)
- Scarf1 (scavenger receptor class F, member 1)
- Rassf5 (Ras association (RalGDS/AF-6) domain family member 5)
- Pkn1 (protein kinase N1)
- Cd72 (CD72 antigen)
- F2rl1 (F2R like trypsin receptor 1)
- Nfe2l2 (nuclear factor, erythroid derived 2, like 2)
- Met (met proto-oncogene, receptor tyrosine kinase)
- Mark2 (MAP/microtubule affinity regulating kinase 2)
- C1qa (complement component 1, q subcomponent, alpha polypeptide)
- Wt1 (WT1 transcription factor)
- Hr (Hr, lysine demethylase and nuclear receptor corepressor)
- Gstk1 (glutathione S-transferase kappa 1)
- Socs1 (suppressor of cytokine signaling 1)
- Fen1 (flap structure specific endonuclease 1)
- Sptb (spectrin beta, erythrocytic)
- Glis2 (GLIS family zinc finger 2)
- Coro1a (coronin, actin binding protein 1A)
- Esr1 (estrogen receptor 1 (alpha))
- Ash1l (ASH1 like histone lysine methyltransferase)
- Rasgrp1 (RAS guanyl releasing protein 1)
- Grk6 (G protein-coupled receptor kinase 6)
- Pik3c2a (phosphatidylinositol-4-phosphate 3-kinase catalytic subunit type 2 alpha)
- Cdkn1a (cyclin dependent kinase inhibitor 1A)
- Fasl (Fas ligand)
- Serpine1 (serine (or cysteine) peptidase inhibitor, clade E, member 1)
- Spta1 (spectrin alpha, erythrocytic 1)
- Lamb2 (laminin, beta 2)
- Ro60 (Ro60, Y RNA binding protein)
- Mta2 (metastasis-associated gene family, member 2)
- Gnb1l (guanine nucleotide binding protein (G protein), beta polypeptide 1-like)
- Ptprc (protein tyrosine phosphatase receptor type C)
- Was (Wiskott-Aldrich syndrome)
- Cd1d1 (CD1d1 antigen)
- Lat (linker for activation of T cells)
- Il12rb2 (interleukin 12 receptor, beta 2)
- Sirt1 (sirtuin 1)
- Abca1 (ATP-binding cassette, sub-family A member 1)
- Plcg2 (phospholipase C, gamma 2)
- Mgat2 (mannoside acetylglucosaminyltransferase 2)
- Bcl2l11 (BCL2 like 11)
- Prkcd (protein kinase C, delta)
- Ifng (interferon gamma)
- Fas (Fas cell surface death receptor)
- Siae (sialic acid acetylesterase)
- Syk (spleen tyrosine kinase)
- Dtx1 (deltex 1, E3 ubiquitin ligase)
- Tusc2 (tumor suppressor 2, mitochondrial calcium regulator)
- Col4a3 (collagen, type IV, alpha 3)
- Dnase1 (deoxyribonuclease I)
- Mtus1 (mitochondrial tumor suppressor 1)
- Gadd45a (growth arrest and DNA-damage-inducible 45 alpha)
- Gpx7 (glutathione peroxidase 7)
- Apcs (amyloid P component, serum)
- Gadd45b (growth arrest and DNA-damage-inducible 45 beta)
- E2f2 (E2F transcription factor 2)
- C3 (complement component 3)
- Cfh (complement component factor h)
- Man2a1 (mannosidase 2, alpha 1)
- Fcgr2b (Fc receptor, IgG, low affinity IIb)
- Top3b (topoisomerase (DNA) III beta)
- C1galt1 (core 1 synthase, glycoprotein-N-acetylgalactosamine 3-beta-galactosyltransferase, 1)
- Ccr1 (C-C motif chemokine receptor 1)
- Relb (Relb proto-oncogene, NFKB subunit)
- Pgm3 (phosphoglucomutase 3)
- Tns2 (tensin 2)
- Tnip1 (TNFAIP3 interacting protein 1)
- Lyn (Lyn proto-oncogene, Src family tyrosine kinase)
